cerebellar Golgi cell to granule cell synapse
Macaca mulatta, Gene Ontology annotations

A synapse formed by a cerebellar Golgi cell synapsing on to a cerebellar granule cell.

Identifier: GO:0099192
Parent terms: is a synapse
Aspect: cellular component
Evidence codes: IEA electronic annotation

Genes annotated directly (1):
- GABRA6 (gamma-aminobutyric acid type A receptor subunit alpha6): is active in, IEA
